Phenotype: head mesenchyme hypoplasia
Species: Mus musculus
Database: Mouse Genome Informatics, Mammalian Phenotype annotations of single-gene genotypes
Description: decrease in the number of normal cells in normal arrangement in the head mesenchyme, typically resulting in decreased size
Identifier: MP:0013200
Synonyms: cephalic mesenchyme hypoplasia; cranial mesenchyme hypoplasia; decreased cephalic mesenchyme cellularity; decreased cranial mesenchyme cellularity; decreased head mesenchyme cellularity; hypoplastic cephalic mesenchyme
Parent terms: is a abnormal head mesenchyme morphology

Genes whose perturbation gives this phenotype (1):
- Fn1 (fibronectin 1): Fn1<tm2Hyn>/Fn1<tm2Hyn> PMID:8906418; Fn1<tm3Hyn>/Fn1<tm3Hyn> PMID:8906418
